Organism: Mus musculus
Source: Enrichr library MGI Mammalian Phenotype Level 3
Set type: genes associated with a phenotype

Genes (628):
Abca1, Abca7, Abcc6, Acd, Ace, Acp2, Actn4, Acvr2b, Adamts1, Add2, Adip1, Adipoq, Adm, Adra1a, Aga, Ager, Agnm1, Agnm2, Agnm3, Agpat2, Agrn, Agtr1a, Agtr1b, Agtr2, Ahi1,
Ahr, AI848100, Akr1b1, Aldh1a2, Alms1, Amhr2, Ank1, Ankrd26, Anxa4, Ap3b1, Ap3d1, Apcs, Apoe, Aprt, Aqp11, Aqp2, Por, Arhgap1, Arhgap35, Arhgdia, Arid4a, Arid5b, Arl3, Ate1, Atp12a,
Atp2a2, Avpr2, Axin1, B4galnt1, B9d2, Bag6, Bak1, Bbs2, Bcam, Bcat2, Bckdk, Bcl2, Bcl2l11, Bcr, Bdkrb1, Bdkrb2, bh, Bhlhe40, Bicc1, Bloc1s5, Bmal1, Bmp4, Bmp5, Bmp7, Bmper,
BPCK, Br, Brca1, BXS6, C1galt1, C1qa, C4b, Cacna2d1, Cpb2, Casp1, Casp8, Cav1, Cbs, Cckar, Ccni, Ccr2, Cd151, Cd180, Cd19, Cd1d1, Cd2ap, Cd40, Cd55, Cd63, Cdc73,
Cdh4, Cdh6, Cdkn1a, Cdkn1b, Cdkn1c, Cdkn2b, Cdkn2c, Cdt1, Cebpb, Cfb, Cfh, Cfi, Chd2, Chrm2, Chrm3, Chrna3, Chrnb2, Chrnb4, Cited2, Ckds, Clcn5, Clcn7, Cldn7, Clec4n, Col4a1,
Col4a3, Col4a4, Col4a5, Coro1a, Cr1l, Crim1, Csf2, Csf3, Ctnnb1, Ctnnbip1, Cubn, Cux1, Cxcl14, Cxcr2, Cxcr4, Cyp11b1, Cyp24a1, Cyp26a1, Cys1, Dab2, Dact1, Dapk1, Dcn, Dedd, Dh,
Dhcr7, Dkc1, Dlg1, Dlg5, Dmtf1, Dnase1, Dtx1, Dxmod, Dym, E2f2, Eda, Efemp1, Efnb2, Egfr, Egln1, Emx2, Epb41, Ephb2, Erap1, Ercc1, Esr1, Esr2, Etl4, Etv4, Eya1,
F2rl1, Fabp2, Fads2, Fah, Faim2, Fasl, Fas, Fat1, Fat4, Fbln1, Fbn1, Fcgr2b, Fgf10, Fgf23, Fgf7, Fgf8, Fgfr1, Fgfr2, Fgfrl1, Fh1, Fkbp4, Flcn, Fmn1, Foxc1, Foxc2,
Foxd1, Foxd2, Foxh1, Foxi1, Foxp3, Fras1, Frem1, Fubi1, Fyn, G6pc1, Gadd45a, Gadd45b, Galc, Gas6, Gata2, Gata3, Gata5, Gcdh, Gcnt1, Gcnt2, Gdf11, Gdnf, Gfra1, Ghr, Gla,
Glb1, Glce, Gli3, Glis2, Glis3, Gnas, Gne, Gnrh1, Gnrhr, Golm1, Gpc3, Gpr4, Grem1, Grip1, Gsi1, Gsi2, Gstz1, Gulo, Gusb, Gvhd4, H19, Hba, Hbb, Hdac5, Hells,
Hexb, Hif1a, Hivan1, Hivep3, Hjv, Hk1, Hmox1, Hoxa11, Hoxa13, Hoxc10, Hoxc11, Hoxd10, Hoxd13, Hprt1, Hps1, Hpx, Hras, Hs2st1, Hsd11b2, Hsd17b2, Hspa4l, Hspa5, Htr3a, Hyal2, Id2,
Ifng, Ift20, Ift88, Igf2bp1, Igf2r, Igfbp2, Igh, Igk, Ignpq3, Ikzf3, Il12rb2, Il5ra, Ilk, Imebt2, Inhba, Inpp5e, Ins2, Invs, Itga1, Itga3, Itga8, Itgb3, Itgb4, Jag1, Jmjd6,
Junb, Kcnj1, Kcnq1ot1, Kcp, Kdnw1, Kdnw2, Kdnw3, Kdw1, Kidpq1, Kidpq2, Kidq1, Kidq2, Kidq3, Kidq4, Kidq5, Kidq6, Kidq7, Kif26b, Kirrel1, Kiss1r, Kit, Klf1, Kmt2a, Knyw3, Krd,
Kwq13, Kwq15, Lama5, Lamb2, Lamc1, Lamc2, Lat, Lbw2, Lcat, Ldb1, Lepr, Lgmn, Lgr4, Lhcgr, Lhx1, Limk2, Lin7c, Lipa, Lmo2, Lmx1b, Lprm3, Lrp2, Lrp4, Lrrk2, Lxw2,
Lyn, Lyst, Lyz2, Mab21l1, Maf, Mafb, Man2a1, Man2b1, Manba, Mapk8, Mark2, Mcoln1, Mdk, Mdm2, Mef2c, Megf8, Meis1, Meox2, Mep1a, Met, Mgat5, MGB, Mhstq1, Mks1, Atr,
Mnek1a, Mnek1c, Mgat2, Mopkd1, Mopkd2, Mpdk1, Mpdk2, Mpdk3, Mpdk4, Mpdk5, Mpv17, Mrs2, msrvh1, Mstn, Mt1, Mta2, Mtbcq6, Psap, Mtgq4, Mtss1, Mxi1, Mycn, Myh11, Myo1e, Naglu,
Nba1, Nba2, Nba3, Nba4, Nba5, Nbwa2, Nck1, Nckap1l, Nedd4l, Neil1, Nek1, Nek8, Neu1, Nf1, Nf2, Nfat5, Nfe2l2, Nfia, Nhlh2, Nlrp3, Nog, Nos1, Nos3, Notch2, Notch3,
Nphp3, Nphs1, Nphs2, Npnt, Nr3c2, Obsty1, Oca2, Ofd1, Orgwq1, Orgwq5, Orgwq7, Orgwq8, Orgwq9, Osr1, Ovol1, Parva, Pax1, Pax2, Pbx1, Pcca, Pcsk5, Pdcd1, Pdcd4, Pdgfa, Pdgfb,
Pdgfra, Pdgfrb, Pds5a, Pdss2, Pecam1, Per2, Pex13, Pex5, Pgm3, Pkhd1, Pla2g15, Pla2g4a, Plcb1, Plcg2, Plekhg5, Plg, Ccn3, Plxnb1, Podxl, Pou3f3, PPD, Ppp3r1, Ppt1, Prdx6, Prep,
Prkcd, Pkd1, Pkd2, Prkdc, Psen1, PST, Ptcd2, Ptch1, Pten, Ptgis, Ptgs1, Ptgs2, Ptk7, Ptpn22, Ptprc, Ptprf, Ptpro, Ptrh2, Tns1, Pygo1, Pygo2, Rab8a, Rara, Rarb, Rasgrp1,
Rbpj, Rc3h1, Rdh10, Relb, Ren1, Rencd, Ret, Rgs2, Rictor, Ro60, Robo2, Rpgrip1l, Rpl22, RR2, Rrm2b, Rspo2, Sall1, Sall4, Cd36, Scarb2, Scgb1a1, Scnn1b, Sctr, Serpinc1, Serpine1,
Sgp3, Sgpl1, Spp1, Sgsh, Shh, Sirt1, Six1, Six2, Skp2, Slc11a2, Slc12a1, Slc12a3, Slc17a5, Slc19a1, Slc2a10, Slc2a9, Slc37a4, Slc3a1, Slc4a1, Slc7a9, Sle12, Sle1c, Sle2, Sle3, Sle7,
Sle8, Slit2, Slit3, SLS, Smad3, Snca, Socs1, Xdh, Sox9, Spry1, Spta1, Sptb, srn, Ssbp2, Stk11, Stk36, Sulf1, Sulf2, Swrl2, Tank, Tbx6, Tcf21, Tet2, Tfap2b, Tfcp2l1,
Tgfb1, Tgfb2, Thbd, Thbs1, Tie1, Timp3, Tiparp, Tkt, Tlr8, Tnfrsf13b, Tnfrsf1a, Tns2, Tom1l2, Top3b, Traf6, Trex1, Trp53, Trp63, Trpv1, Tsc1, Tsc2, Tsc22d1, Tshz3, Ttc7, Tusc2,
Twsg1, Uaca, Umod, Uox, Upk2, Upk3a, UREHR1, Uros, us, Vamp8, Vav2, Vav3, Vegfa, Vhl, Whrn, Wnt11, Wnt4, Wnt5a, Wnt9b, Wt1, Wwtr1, Xpl, Xylt2, Yaail, Zdhhc13,
Zfp36l2, Zfp950, Zmpste24

Set: MP0000516 abnormal urinary system
